Organism: Homo sapiens
Source: Enrichr library Virus-Host PPI P-HIPSTer 2020
Set type: human proteins that interact, or are predicted to interact, with a virus or viral protein
Resource: http://phipster.org/

Genes (13):
- ARHGEF4 (Rho guanine nucleotide exchange factor 4)
- ATM (ATM serine/threonine kinase)
- CD8A (CD8 subunit alpha)
- FASLG (Fas ligand)
- GRB2 (growth factor receptor bound protein 2)
- LTA (lymphotoxin alpha)
- SRC (SRC proto-oncogene, non-receptor tyrosine kinase)
- STAT1 (signal transducer and activator of transcription 1)
- STAT3 (signal transducer and activator of transcription 3)
- TERF1 (telomeric repeat binding factor 1)
- TERF2 (telomeric repeat binding factor 2)
- TNFSF10 (TNF superfamily member 10)
- TNFSF14 (TNF superfamily member 14)

Gene list: Cowpox virus vCD30 (gene: vCD30)
